GO term: negative regulation of fibrinolysis
Species: Mus musculus
Database: Gene Ontology annotations
Description: Any process that stops, prevents, or reduces the frequency, rate or extent of fibrinolysis, an ongoing process that solubilizes fibrin, resulting in the removal of small blood clots.
Identifier: GO:0051918
Synonyms: down regulation of fibrinolysis; down-regulation of fibrinolysis; downregulation of fibrinolysis
Parent terms: is a positive regulation of blood coagulation; is a positive regulation of response to external stimulus; is a negative regulation of biological process; is a regulation of fibrinolysis
Regulates: negatively regulates fibrinolysis
Aspect: biological process
Evidence codes: IBA biological aspect of ancestor; IEA electronic annotation; IMP mutant phenotype; ISO sequence orthology; NAS non-traceable author statement

Genes annotated directly (10):
- Apoh (apolipoprotein H): involved in, IEA; ISO
- Serpinf2 (serine (or cysteine) peptidase inhibitor, clade F, member 2): involved in, IEA; ISO
- Cpb2 (carboxypeptidase B2): involved in, ISO
- Serpine1 (serine (or cysteine) peptidase inhibitor, clade E, member 1): involved in, NAS PMID:1695900; NAS PMID:8508955; ISO
- Plg (plasminogen): involved in, ISO
- Hrg (histidine-rich glycoprotein): acts upstream of or within, IMP (negatively regulates fibrinolysis) PMID:15869579 | involved in, IBA
- Vtn (vitronectin): involved in, NAS PMID:1695900
- Plat (plasminogen activator, tissue): involved in, NAS PMID:8508955
- Plau (plasminogen activator, urokinase): involved in, NAS PMID:8508955
- Thbs1 (thrombospondin 1): involved in, ISO

Complexes and other annotated entities (3):
- uPA-PAI-1 complex: involved in, NAS PMID:8508955
- Vitronectin-PAI-1 complex: involved in, NAS PMID:1695900
- tPA-PAI-1 complex: involved in, NAS PMID:8508955
